GO term: U4 snRNA binding
Species: Saccharomyces cerevisiae S288C
Database: Gene Ontology annotations
Description: Binding to a U4 small nuclear RNA (U4 snRNA).
Identifier: GO:0030621
Parent terms: is a snRNA binding
Aspect: molecular function
Evidence codes: IBA biological aspect of ancestor; IDA direct assay; IEA electronic annotation

Genes annotated directly (6):
- CRM1 (exportin CRM1): enables, IDA PMID:31189105
- MEX67 (Mex67p): enables, IDA PMID:31189105
- PRP4 (U4/U6-U5 snRNP complex subunit PRP4): enables, IBA
- SNR6 (ncRNA): enables, IEA
- SNU13 (RNA binding protein SNU13): enables, IDA PMID:14730029; IDA PMID:17631273
- SPT5 (transcription elongation factor SPT5): enables, IDA PMID:31289129
